# UK-383367

Organism: Homo sapiens
Source: Probes & Drugs

Targets (5):
- BMP1 (bone morphogenetic protein 1): biochemical pActivity 7.58; cellular pActivity 7.36
- PDE4A (phosphodiesterase 4A): biochemical pActivity 5.75
- PDE4B (phosphodiesterase 4B): biochemical pActivity 5.82
- PDE4C (phosphodiesterase 4C): biochemical pActivity 5.62
- PDE4D (phosphodiesterase 4D): biochemical pActivity 6.05
